Salmonella enterica subsp. enterica serovar Typhimurium str. LT2: curated Gene Ontology annotations (part 2 of 3)
Source: UniProt-GOA
Evidence codes: EXP inferred from experiment; IDA direct assay; IEP expression pattern; IGC genomic context; IGI genetic interaction; IMP mutant phenotype; IPI physical interaction; ISS sequence or structural similarity; TAS traceable author statement

phosphatidylglycerol-prolipoprotein diacylglyceryl transferase activity (molecular function, GO:0008961)
- lgt (Phosphatidylglycerol--prolipoprotein diacylglyceryl transferase): enables, EXP PMID:8051048

phosphoenolpyruvate-protein phosphotransferase activity (molecular function, GO:0008965)
- ptsP (Phosphoenolpyruvate-dependent phosphotransferase system): enables, ISS
- ptsI (Phosphoenolpyruvate-protein phosphotransferase): enables, ISS

phosphogluconate dehydrogenase (decarboxylating) activity (molecular function, GO:0004616)
- gnd (6-phosphogluconate dehydrogenase, decarboxylating): enables, ISS

phosphomethylpyrimidine synthase activity (molecular function, GO:0070284)
- thiC (Phosphomethylpyrimidine synthase): enables, IDA PMID:18686975

phosphorelay response regulator activity (molecular function, GO:0000156)
- ssrB: enables, IDA PMID:22418438

phosphotransferase activity, for other substituted phosphate groups (molecular function, GO:0016780)
- wecA: enables, ISS

potassium channel activity (molecular function, GO:0005267)
- trkH (Trk system potassium uptake protein TrkH): enables, ISS

potassium ion binding (molecular function, GO:0030955)
- trkH: enables, ISS

precorrin-2 dehydrogenase activity (molecular function, GO:0043115)
- cysG (Siroheme synthase): enables, EXP PMID:14595395

proline binding (molecular function, GO:1901973)
- putA: enables, IMP PMID:7730362

proline dehydrogenase activity (molecular function, GO:0004657)
- putA: enables, IDA (part of cellular response to proline) PMID:1987118; enables, IDA (part of cellular response to proline) PMID:8483946; enables, IMP (part of response to proline) PMID:7730362

proline:sodium symporter activity (molecular function, GO:0005298)
- putP (Sodium/proline symporter): enables, EXP PMID:6090414

propanediol dehydratase activity (molecular function, GO:0050215)
- pduD (Propanediol dehydratase medium subunit): enables, EXP PMID:9352910
- pduE (Propanediol dehydratase small subunit): enables, EXP PMID:9352910
- pduC (Propanediol dehydratase large subunit): enables, EXP PMID:9352910

propionate kinase activity (molecular function, GO:0008980)
- ackA: enables, IDA PMID:23031654

propionate-CoA ligase activity (molecular function, GO:0050218)
- prpE (Propionate--CoA ligase): enables, IDA PMID:27974467

protein binding (molecular function, GO:0005515)
- sseJ: enables, IPI with UniProtKB:P61586 (occurs in vesicle) PMID:19887681
- fliD (Flagellar hook-associated protein 2): enables, IPI with UniProtKB:P0A1N2 PMID:20421493
- ompD (Outer membrane porin protein OmpD): enables, IPI with UniProtKB:Q8ZPI6 PMID:19767429
- lptD (LPS-assembly protein LptD): enables, IPI with UniProtKB:Q8ZQZ7 PMID:24990744
- sseB (Secreted effector protein SseB): enables, IPI with UniProtKB:O84944 PMID:15256549
- sseA (Type III secretion system chaperone SseA): enables, IPI with UniProtKB:P74857 PMID:24722491; enables, IPI with UniProtKB:Q7BVH7 PMID:15256549; enables, IPI with UniProtKB:Q9R803 PMID:15256549
- flhD (Flagellar transcriptional regulator FlhD): enables, IPI with UniProtKB:Q8ZPS6 PMID:21278297
- fliH (Flagellar assembly protein FliH): enables, IPI with UniProtKB:P40729 PMID:20118266; enables, IPI with UniProtKB:P40729 PMID:22843851
- tolC: enables, IPI with UniProtKB:Q8ZNQ3 PMID:24960027
- trpA (Tryptophan synthase alpha chain): enables, IPI with UniProtKB:P0A2K1 PMID:10504236; enables, IPI with UniProtKB:P0A2K1 PMID:10600108; enables, IPI with UniProtKB:P0A2K1 PMID:11034989
- mdtA: enables, IPI with UniProtKB:Q8ZLZ4 PMID:24960027
- ssaQ (Secretion system apparatus protein SsaQ): enables, IPI with UniProtKB:P74857 PMID:24722491
- ydiV (Anti-FlhC(2)FlhD(4) factor YdiV): enables, IPI with UniProtKB:P0A2R2 PMID:21278297
- sopB: enables, IPI with UniProtKB:P60953 PMID:21435037
- fliK (Flagellar hook-length control protein): enables, IPI with UniProtKB:P0A1I9 PMID:19732341; enables, IPI with UniProtKB:P0A1J1 PMID:19732341
- sctL2 (SPI-2 type 3 secretion system stator protein): enables, IPI with UniProtKB:P74857 PMID:24722491
- fliJ (Flagellar FliJ protein): enables, IPI with UniProtKB:P0A1J7 PMID:17088562; enables, IPI with UniProtKB:P0A1N2 PMID:17088562; enables, IPI with UniProtKB:P0A1N2 PMID:20421493
- lptE (LPS-assembly lipoprotein LptE): enables, IPI with UniProtKB:Q8ZRW0 PMID:24990744
- flgN (Flagella synthesis protein FlgN): enables, IPI with UniProtKB:P0A1J5 PMID:17088562; enables, IPI with UniProtKB:P0A1K1 PMID:17088562
- sifA (Secreted effector protein SifA): enables, IPI with UniProtKB:Q8IWE5 PMID:15905402; enables, IPI with UniProtKB:Q8IWE5 PMID:18787122; enables, IPI with UniProtKB:Q8IWE5 PMID:18996344
- fliC (Flagellin): enables, IPI with UniProtKB:P26609 PMID:12620624; enables, IPI with UniProtKB:P26609 PMID:16806204; enables, IPI with UniProtKB:P0A1N2 PMID:20421493
- fliG (Flagellar motor switch protein FliG): enables, IPI with UniProtKB:P15928 PMID:8206846
- fliA (RNA polymerase sigma factor FliA): enables, IPI with UniProtKB:P26477 PMID:24415724
- ssaE (Secretion system effector): enables, IPI with UniProtKB:P74857 PMID:24722491
- ygiW: enables, IPI with UniProtKB:H9L4A3 PMID:23302685
- spvC (MAPK phosphothreonine lyase): enables, IPI with UniProtKB:P28482 PMID:18060821; enables, IPI with UniProtKB:P28482 PMID:18084305
- fliF (Flagellar M-ring protein): enables, IPI with UniProtKB:P0A1J9 PMID:8206846
- sspH2: enables, IPI with UniProtKB:O95905 PMID:23935490; enables, IPI with UniProtKB:Q9SUR9 PMID:23935490; enables, IPI with UniProtKB:Q9SUT5 PMID:23935490
- flgE (Flagellar hook protein FlgE): enables, IPI with UniProtKB:P26416 PMID:19732341
- ssrB: enables, IPI with UniProtKB:Q7CQM5 PMID:19126546
- cheW (Chemotaxis protein CheW): enables, IPI with UniProtKB:P65977 PMID:25147953
- sopD (Secreted effector protein SopD): enables, IPI with UniProtKB:P0A1B9 PMID:20185511
- flgD (Basal-body rod modification protein FlgD): enables, IPI with UniProtKB:P26416 PMID:19732341
- lpxO (Aspartyl/asparaginy/proline hydroxylase domain-containing protein): enables, IPI with UniProtKB:Q7CPS4 PMID:23302685
- fliS (Flagellar secretion chaperone FliS): enables, IPI with UniProtKB:P26477 PMID:24415724; enables, IPI with UniProtKB:P06179 PMID:12620624; enables, IPI with UniProtKB:P06179 PMID:16806204
- fliI: enables, IPI with UniProtKB:P0A1N2 PMID:20421493; enables, IPI with UniProtKB:P0A1K1 PMID:21278755
- recA (Protein RecA): enables, IPI with UniProtKB:P06110 PMID:25147953
- sseL (Deubiquitinase SseL): enables, IPI with UniProtKB:P22059 PMID:21988961
- sctN1 (SPI-1 type 3 secretion system ATPase): enables, IPI with UniProtKB:P40722 PMID:20185511
- sopE2 (Guanine nucleotide exchange factor sopE2): enables, IPI with UniProtKB:P60953 PMID:21435037
- trpB: enables, IPI with UniProtKB:P00929 PMID:10504236; enables, IPI with UniProtKB:P00929 PMID:10600108; enables, IPI with UniProtKB:P00929 PMID:11034989
- flgK (Flagellar hook-associated protein 1): enables, IPI with UniProtKB:P0A1J7 PMID:17088562
- spaR (Surface presentation of antigens protein SpaR): enables, IPI with UniProtKB:P40700 PMID:20876096
- sctB2 (SPI-2 type 3 secretion system translocon protein SctB): enables, IPI with UniProtKB:O84944 PMID:15256549
- sscA (Secretion system chaparone): enables, IPI with UniProtKB:P74857 PMID:24722491; enables, IPI with UniProtKB:O84947 PMID:24090070
- flgM: enables, IPI with UniProtKB:P26609 PMID:24415724; enables, IPI with UniProtKB:P0A2E8 PMID:24415724
- flhA (Flagellar biosynthesis protein FlhA): enables, IPI with UniProtKB:P15934 PMID:20118266; enables, IPI with UniProtKB:P15934 PMID:22843851
- sopA (E3 ubiquitin-protein ligase SopA): enables, IPI with UniProtKB:P68036-1 PMID:18066077
- fliT: enables, IPI with UniProtKB:P0A1K1 PMID:17088562; enables, IPI with UniProtKB:P06179 PMID:20421493; enables, IPI with UniProtKB:P0A1K1 PMID:20421493
- pipB2 (Secreted effector protein PipB2): enables, IPI with UniProtKB:Q07866 PMID:16938850
- sctN2: enables, IPI with UniProtKB:P74860 PMID:24722491; enables, IPI with UniProtKB:P74853 PMID:24722491
- ydeI (Periplasmic protein): enables, IPI with UniProtKB:P37592 PMID:19767429
- slrP (E3 ubiquitin-protein ligase SlrP): enables, IPI with UniProtKB:P10599 PMID:19690162; enables, IPI with UniProtKB:Q9UBS4 (occurs in host cell endoplasmic reticulum) PMID:20335166
- sscB (Secretion system chaparone): enables, IPI with UniProtKB:P74857 PMID:24722491
- sptP (Secreted effector protein SptP): enables, IPI with UniProtKB:P60953 PMID:21435037
- spaP (Surface presentation of antigens protein SpaP): enables, IPI with UniProtKB:P40701 PMID:20876096

protein deglycase activity (molecular function, GO:0036524)
- yajL (Protein/nucleic acid deglycase YajL): enables, ISS

protein histidine kinase activity (molecular function, GO:0004673)
- envZ (Sensor histidine kinase EnvZ): enables, ISS
- uhpB (Signal transduction histidine-protein kinase/phosphatase UhpB): enables, ISS
- glnL (Sensory histidine kinase/phosphatase NtrB): enables, ISS
- phoQ (Virulence sensor histidine kinase PhoQ): enables, EXP PMID:11160113; enables, EXP PMID:12618457
- ssrA (Sensor histidine kinase SsrA): enables, ISS
- zraS (Sensor histidine kinase ZraS): enables, ISS

protein homodimerization activity (molecular function, GO:0042803)
- hemF (Oxygen-dependent coproporphyrinogen-III oxidase): enables, ISS
- cobD: enables, IDA PMID:11939774; enables, IDA PMID:12119022

protein serine kinase activity (molecular function, GO:0106310)
- rdoA (Serine/threonine protein kinase RdoA): enables, EXP PMID:17302814

protein-arginine N-acetylglucosaminyltransferase activity (molecular function, GO:0106362)
- sseK1 (Protein-arginine N-acetylglucosaminyltransferase SseK1): enables, IDA (has input UniProtKB:Q15628) PMID:23955153; enables, IDA (has input UniProtKB:P04406; part of symbiont-mediated perturbation of host programmed cell death) PMID:28522607; enables, EXP PMID:32366039
- sseK2 (Protein-arginine N-acetylglucosaminyltransferase SseK2): enables, IDA (has input UniProtKB:Q13158) PMID:28522607; enables, ISS

protein-exporting ATPase activity (molecular function, GO:0008564)
- sctN2: enables, ISS

protein-folding chaperone binding (molecular function, GO:0051087)
- sctE2 (SPI-2 type 3 secretion system translocon protein SctE): enables, IPI with UniProtKB:H9L426 PMID:24090070
- sctN2: enables, IPI with UniProtKB:H9L426 PMID:24722491; enables, IPI with UniProtKB:H9L491 PMID:24722491; enables, IPI with UniProtKB:H9L4A0 PMID:24722491

protein-glutamate methylesterase activity (molecular function, GO:0008984)
- cheB (Protein-glutamate methylesterase/protein-glutamine glutaminase): enables, EXP PMID:2677005; enables, EXP PMID:2991277; enables, EXP PMID:9760239

protein-glutamine glutaminase activity (molecular function, GO:0050568)
- cheB: enables, ISS

protein-lysine-acetyltransferase activity (molecular function, GO:0061733)
- tacT1 (tRNA-acetylating toxin 1): enables, EXP PMID:28559487
- pat (Peptidyl-lysine N-acetyltransferase Pat): enables, IDA PMID:39422507
- yjaB (Peptidyl-lysine N-acetyltransferase YjaB): enables, ISS

pyridoxal phosphate binding (molecular function, GO:0030170)
- cobD: enables, IDA PMID:11939774
- ptsJ: enables, IDA PMID:27987384

pyruvate kinase activity (molecular function, GO:0004743)
- pykA (Pyruvate kinase II): enables, EXP PMID:3297035
- pykF (Pyruvate kinase I): enables, EXP PMID:3297035

receptor ligand activity (molecular function, GO:0048018)
- fliC: enables, IDA (occurs in extracellular region; has input UniProtKB:O60602; directly positively regulates pattern recognition receptor activity) PMID:14625549

ribonucleoside triphosphate phosphatase activity (molecular function, GO:0017111)
- yjjX (Inosine/xanthosine triphosphatase): enables, ISS

sequence-specific DNA binding (molecular function, GO:0043565)
- ssrB: enables, IDA PMID:17630976; enables, IDA PMID:20660761; enables, IDA PMID:28704543
- putA: enables, IDA (has input UniProtKB:P10503) PMID:8483946

sequence-specific DNA binding, bending (molecular function, GO:0044374)
- ssrB: enables, IDA PMID:26880544; enables, IDA PMID:21059643; enables, IDA PMID:31033442

serine-type endopeptidase activity (molecular function, GO:0004252)
- degP: enables, ISS

sirohydrochlorin ferrochelatase activity (molecular function, GO:0051266)
- cysG: enables, EXP PMID:14595395

site-specific DNA-methyltransferase (adenine-specific) activity (molecular function, GO:0009007)
- mod (Type III restriction-modification enzyme StyLTI Mod subunit): enables, EXP PMID:1995420
- hsdM (Type I restriction enzyme StySJI methylase subunit): enables, ISS

small GTPase binding (molecular function, GO:0031267)
- sseJ: enables, IPI with UniProtKB:P61586 PMID:19887681; enables, IPI with UniProtKB:P61586 PMID:22740689

succinate dehydrogenase (quinone) activity (molecular function, GO:0008177)
- sdhA (Succinate dehydrogenase flavoprotein subunit): enables, ISS

sulfoquinovose isomerase activity (molecular function, GO:0061593)
- yihS (Sulfoquinovose isomerase): enables, EXP PMID:33791429

tRNA (cytidine(32)-2'-O-ribose)-methyltransferase activity (molecular function, GO:0106339)
- trmJ (tRNA (cytidine/uridine-2'-O-)-methyltransferase TrmJ): enables, ISS

tRNA (cytidine(32)/uridine(32)-2'-O-ribose)-methyltransferase activity (molecular function, GO:0160206)
- trmJ: enables, ISS

tRNA 2-(methylsulfanyl)-N(6)-isopentenyladenosine(37) hydroxylase activity (molecular function, GO:0045301)
- miaE (tRNA 2-(methylsulfanyl)-N(6)-isopentenyladenosine(37) hydroxylase): enables, EXP PMID:8253666; enables, EXP PMID:17679698; enables, EXP PMID:23906247

tRNA dimethylallyltransferase activity (molecular function, GO:0052381)
- miaA (tRNA dimethylallyltransferase): enables, EXP PMID:25453905

tRNA pseudouridine(32) synthase activity (molecular function, GO:0160151)
- rluA: enables, ISS

tetrapyrrole binding (molecular function, GO:0046906)
- cbiK: enables, IDA PMID:21173279

threonine-phosphate decarboxylase activity (molecular function, GO:0048472)
- cobD: enables, IDA PMID:9446573

toxin activity (molecular function, GO:0090729)
- sseK1: enables, IMP PMID:25972862

transaldolase activity (molecular function, GO:0004801)
- talB (Transaldolase B): enables, ISS
- talA (Transaldolase A): enables, ISS

transcription cis-regulatory region binding (molecular function, GO:0000976)
- ompR: enables, IDA PMID:15491370
- crp: enables, IMP PMID:9068635
- leuO: enables, IPI with RefSeq:NC_016856.1 PMID:22149171
- ssrB: enables, IDA PMID:22418438; enables, IDA PMID:30355489; enables, IDA PMID:15491370
- fur: enables, IMP PMID:20593029
- fnr: enables, IMP PMID:9068635
- yefM: enables, IMP PMID:15743936

ubiquitin protein ligase activity (molecular function, GO:0061630)
- sspH2: enables, IMP PMID:23935490
- sopA: enables, EXP PMID:28084320

ubiquitin-protein transferase activity (molecular function, GO:0004842)
- sspH2: enables, ISS
- sopA: enables, IDA PMID:17076670
- slrP: enables, IDA PMID:19690162

uridine phosphorylase activity (molecular function, GO:0004850)
- udp (Uridine phosphorylase): enables, ISS

uroporphyrin-III C-methyltransferase activity (molecular function, GO:0004851)
- cysG: enables, EXP PMID:14595395

zinc ion binding (molecular function, GO:0008270)
- gmhB: enables, ISS

3,4-dihydroxybenzoate biosynthetic process (biological process, GO:0046279)
- aroD: involved in, IDA PMID:23341204; involved in, IDA PMID:21087925

D-alanine transmembrane transport (biological process, GO:0042941)
- dalS: involved in, IGC PMID:22418438; involved in, IMP PMID:25425233; involved in, IMP PMID:22418438
- STM1636 (ABC transmembrane type-1 domain-containing protein): involved in, IGC PMID:25425233; involved in, IGC PMID:22418438
- STM1635 (ABC transporter domain-containing protein): involved in, IGC PMID:22418438; involved in, IGC PMID:25425233
- STM1634 (ABC transmembrane type-1 domain-containing protein): involved in, IGC PMID:25425233

D-galactarate catabolic process (biological process, GO:0046392)
- STM3697: involved in, IMP PMID:17649980

DNA alkylation repair (biological process, GO:0006307)
- alkB: involved in, ISS

Gram-negative-bacterium-type cell outer membrane assembly (biological process, GO:0043165)
- pbgA: involved in, IMP PMID:25856753

L-altrarate catabolic process (biological process, GO:1903663)
- STM3697: involved in, IMP PMID:17649980

L-glutamate biosynthetic process (biological process, GO:0097054)
- gdhA: involved in, ISS

L-glutamine biosynthetic process (biological process, GO:1901704)
- glnA: involved in, IDA PMID:7727369

L-isoleucine biosynthetic process (biological process, GO:1901705)
- ridA: involved in, IMP PMID:18296521

L-proline catabolic process (biological process, GO:0006562)
- putA: involved in, IDA PMID:1987118; involved in, IDA PMID:8483946; involved in, IMP PMID:7730362

L-threonine metabolic process (biological process, GO:0006566)
- ilvA (L-Threonine dehydratase biosynthetic IlvA): involved in, ISS

NADP+ biosynthetic process (biological process, GO:0006741)
- nadK: involved in, IDA PMID:16682646

O antigen biosynthetic process (biological process, GO:0009243)
- rfbV: involved in, IDA PMID:7541787

RNA repair (biological process, GO:0042245)
- alkB: involved in, ISS

bacterial-type flagellum-dependent cell motility (biological process, GO:0071973)
- fliG: involved in, IMP PMID:3007433

biological process involved in interaction with host (biological process, GO:0051701)
- ompR: involved in, IMP PMID:10633113

biotin biosynthetic process (biological process, GO:0009102)
- fabI: involved in, ISS

cell adhesion involved in single-species biofilm formation (biological process, GO:0043709)
- yigG (Inner membrane protein): involved in, IMP PMID:23451197

cell adhesion involved in single-species biofilm formation in or on host organism (biological process, GO:0043707)
- ycfR (YdgH/BhsA/McbA-like domain-containing protein): involved in, IMP PMID:23451197

cell wall macromolecule biosynthetic process (biological process, GO:0044038)
- wecA: involved in, ISS

cell wall modification (biological process, GO:0042545)
- lpxO: involved in, IMP PMID:23302685

cell wall organization (biological process, GO:0071555)
- wecA: involved in, ISS

cellular response to antibiotic (biological process, GO:0071236)
- STM3175: involved in, IMP PMID:37561817

cellular response to osmotic stress (biological process, GO:0071470)
- proV (Glycine betaine/proline betaine transport system ATP-binding protein ProV): involved in, IDA PMID:1423593

cellular response to proline (biological process, GO:0071235)
- putP: involved in, IDA PMID:1987118
- putA: involved in, IDA PMID:9098084; involved in, IDA PMID:1987118; involved in, IDA PMID:8483946

cobalamin biosynthetic process (biological process, GO:0009236)
- cobD: involved in, IDA PMID:9446573
- pduX: involved in, IMP PMID:18308727

cobalt ion transport (biological process, GO:0006824)
- cbiN (Cobalt transport protein CbiN): involved in, IDA PMID:16352848
- cbiO (Cobalt import ATP-binding protein CbiO): involved in, IDA PMID:16352848
- cbiM (Cobalt transport protein CbiM): involved in, IDA PMID:16352848
- cbiQ (Cobalt transport protein CbiQ): involved in, IDA PMID:16352848

detoxification of cadmium ion (biological process, GO:0071585)
- ygiW: involved in, IMP (occurs in macrophage) PMID:23302685

enterobactin biosynthetic process (biological process, GO:0009239)
- entD: involved in, ISS

entry of bacterium into host cell (biological process, GO:0035635)
- lpxO: involved in, IMP (occurs in epithelial cell) PMID:23302685

fatty acid elongation (biological process, GO:0030497)
- fabI: involved in, ISS
- fabG: involved in, IMP PMID:14996818

generation of precursor metabolites and energy (biological process, GO:0006091)
- rhmD: involved in, IDA PMID:18754693
- eutQ: involved in, IMP PMID:3045078
- eutG (Probable alcohol dehydrogenase EutG): involved in, IMP PMID:3045078
- eutE: involved in, TAS PMID:3045078
- eutM (Bacterial microcompartment shell protein EutM): involved in, TAS PMID:3045078
- eutA (Ethanolamine ammonia-lyase reactivase EutA): involved in, IMP PMID:2656649
- eutP: involved in, TAS PMID:26448059
- eutS (Bacterial microcompartment shell protein EutS): involved in, IMP PMID:10464203
- eutK (Bacterial microcompartment shell protein EutK): involved in, TAS PMID:3045078
- eutN (Bacterial microcompartment shell vertex protein EutN): involved in, TAS PMID:3045078
- eutL (Bacterial microcompartment shell protein EutL): involved in, IMP PMID:3045078
- eutD: involved in, TAS PMID:3045078

glycerol metabolic process (biological process, GO:0006071)
- glpK: involved in, ISS

keto-3-deoxy-D-manno-octulosonic acid biosynthetic process (biological process, GO:0019294)
- gutQ (Arabinose 5-phosphate isomerase GutQ): involved in, ISS

killing of cells of another organism (biological process, GO:0031640)
- sctE1 (SPI-1 type 3 secretion system translocon protein SctE): involved in, IMP PMID:14662750

lipid A biosynthetic process (biological process, GO:0009245)
- pagP: involved in, IDA PMID:11013210

lipid modification (biological process, GO:0030258)
- ygiW: involved in, IMP PMID:23302685
- lpxO: involved in, IMP PMID:23302685

lipopolysaccharide biosynthetic process (biological process, GO:0009103)
- rfbD: involved in, IDA PMID:12057193
- wecA: involved in, ISS
- rfbC: involved in, IDA PMID:17046787
- rfbB: involved in, ISS

lipopolysaccharide core region biosynthetic process (biological process, GO:0009244)
- waaC (Lipopolysaccharide heptosyltransferase 1): involved in, IMP PMID:1527014
- waaF: involved in, IMP PMID:8157607

negative regulation of DNA-templated transcription (biological process, GO:0045892)
- hns: involved in, IMP PMID:1423593
- ptsJ: involved in, IMP PMID:27987384
- putA: involved in, IDA (has input UniProtKB:P10503) PMID:1987118; involved in, IMP (has input UniProtKB:P10503) PMID:7730362; involved in, IMP (has input UniProtKB:P10503) PMID:8483946

negative regulation of bacterial-type flagellum-dependent cell motility (biological process, GO:1902201)
- ssrB: involved in, IMP PMID:25249283

negative regulation of cell growth (biological process, GO:0030308)
- sopB: involved in, IMP PMID:21435037

negative regulation of gene expression, epigenetic (biological process, GO:0045814)
- hns: involved in, IDA PMID:16933988

negative regulation of molecular function (biological process, GO:0044092)
- ygiW: involved in, IMP (has input UniProtKB:H9L4A3) PMID:23302685

negative regulation of protein binding (biological process, GO:0032091)
- slrP: involved in, IDA PMID:20335166

negative regulation of signaling (biological process, GO:0023057)
- sopB: involved in, IMP (has input UniProtKB:P60953) PMID:21435037
